Gene set: H3K9me3 GM12878 hg19
Species: Homo sapiens
Database: Enrichr library ENCODE Histone Modifications 2015
Set type: genes marked by a histone modification in a cell type, from ChIP-seq
Resource: http://genome.ucsc.edu/ENCODE/downloads.html

Genes (2000):
ABCA12 ABCA9 ABCC4 ABCD2 ACADM ACOT12 ACOT2 ACOX3 ACOXL ACTA2 ACTL8 ACTL9 ACVR2A ACY3 ADAM9 ADAMTS10 ADAMTS15 ADAMTS17 ADAMTS20 ADAMTS7 ADAMTSL3 ADAR ADARB1 ADCY7 ADCYAP1
ADD1 ADGRE1 ADGRG2 ADGRG7 ADM ADORA2A ADRA1D ADRA2A ADRA2C ADRB1 ADSL AFAP1L1 AFF2 AFG3L1P AHR AICDA AIFM1 AK2 AKAP19 AKR1A1 AKR1D1 AKR7L AKT3 ALDH1A2 ALDH1L2
ALDH2 ALDH3B2 ALG1 ALG11 ALK ALKBH3 ALOX15B AMER1 AMN AMN1 ANAPC7 ANKAR ANKEF1 ANKMY2 ANKRD18DP ANKRD26P3 ANKRD30BP2 ANKRD34C ANKRD36BP1 ANKRD36BP2 ANKRD54 ANP32D ANP32E ANPEP ANXA3
AP3M2 AP4B1 APC APOBEC4 APOL1 APOL3 APOO APOOL ARAF ARFGAP3 ARHGAP20 ARHGAP36 ARHGAP6 ARHGEF38 ARHGEF6 ARL4A ARL6 ARMC2 ARPC5 ARRDC4 ARSD ART1 ASB13 ASCL2 ASXL2
ASZ1 ATAD1 ATF7IP2 ATG4A ATOH1 ATP5MC3 ATP6V1D ATP7B ATP8B1 ATXN7L1 B3GALT6 BAG1 BARHL1 BARHL2 BARX1 BDH1 BDNF BEX5 BFAR BHLHE41 BIRC8 BLM BMI1 BMP4 BNIP3
BOLA1 BOLL BPIFA2 BPIFC BRCA1 BRD7P3 BRINP1 BRK1 BSX BTBD1 BTBD7 BTG4 BTN3A3 BZW2 C10orf53 C10orf88 C12orf71 C12orf76 C19orf38 C22orf39 C2CD4B C2CD5 C4BPB C5orf52 C8orf82
C9orf72 CA10 CACNA1B CACNG5 CACNG6 CADM1 CADM2 CALCB CALHM6 CAMP CAMSAP1 CASP10 CASP2 CASP4 CBLN1 CBLN4 CBR1 CBX1 CBX4 CBX5 CCDC150 CCDC166 CCDC177 CCDC180 CCDC185
CCDC71 CCDC71L CCDC81 CCL18 CCL5 CCNA1 CCNB1 CCNI2 CD1D CD300LD-AS1 CD38 CD48 CD69 CD99L2 CD99P1 CDC14B CDC16 CDC27 CDC50B CDC7 CDCP1 CDH17 CDH2 CDH3 CDH4
CDIP1 CDK12 CDK20 CDK5RAP2 CDO1 CDS1 CDX4 CEACAM19 CENPBD1P CEP126 CEP15 CEP295 CEP41 CEP44 CEP72 CFAP58 CFAP90 CFL1 CFL1P1 CHCHD2 CHD2 CHEK2P2 CHIA CHMP3 CHMP5
CHORDC1 CHPT1 CHTF8 CHTOP CIART CIMIP6 CITED1 CKB CKLF CKLF-CMTM1 CLCN1 CLEC12A CLEC14A CLEC2D CLEC4E CLEC7A CLINT1 CLTA CLTCL1 CLVS1 CMTM8 CNGA3 COG6 COIL COL25A1
COL28A1 CORO2B COX16 COX6C COX7C COX8C CPA4 CPD CPEB1 CPQ CPXM1 CR1L CRADD CRAT CREB3 CRH CRMP1 CRY1 CRYZ CSDE1 CSF2RA CSNK1A1 CSNK1G3 CSNK2A1 CST13P
CSTF2 CTBP2 CTDNEP1 CTSL CUEDC1 CWC15 CXCL14 CXorf58 CYB5A CYB5B CYP17A1 CYP19A1 CYP26B1 CYP2R1 CYP4F11 CYP51A1 CYP7B1 CYRIA CYTH4 DACH2 DBX1 DCAF12 DCAF12L1 DCAF12L2 DCAF4L2
DCANP1 DCHS2 DCLRE1B DCP1B DCTN3 DCTPP1 DDIT4 DDX18 DDX25 DDX27 DDX31 DDX39B DDX50 DDX60 DECR1 DEF8 DEFB115 DEGS2 DEK DENND5A DESI1 DESI2 DET1 DGKK DGKZ
DGUOK DHRS2 DHX29 DHX40 DICER1 DICER1-AS1 DIO3 DKK2 DKKL1 DLEC1 DLGAP1 DLGAP2 DLX2 DLX3 DLX4 DLX6 DMAC2L DMRT1 DNAAF5 DNAAF6 DNAH11 DNAJC7 DNAL4 DNASE1L1 DNM3
DOCK1 DORIP1 DPP6 DPT DQX1 DRD5 DRG1 DSC3 DUSP6 DYNLRB2 EAF1 EBF2 EBLN3P EBP ECD EDC3 EDDM3B EED EEF1E1 EEF1E1-BLOC1S5 EEFSEC EGFL6 EGR2 EGR4 EHHADH
EHMT1 EIF1 EIF2S1 EIF3D EIF3E EIF3L EIF3M EIF4A2 EIF5A2 EIPR1 ELAVL3 ELFN1 ELK1 ELOVL2 EMBP1 EML4 EMX2 EMX2OS EN2 ENDOU ENOSF1 ENTHD1 ENTREP2 EOLA2 EPB41L4A-AS1
EPCIP EPCIP-AS1 EPHA10 EPHA4 EPHA7 EPHX2 EPS15 EPS15L1 ERBB2 ERG ERRFI1 ERVMER34-1 ERVV-1 ESX1 ETNK1 ETV1 EVI2B EVX1 EXOC1 EXOSC2 EZH1 EZR F3 FAAH FABP6
FAM110C FAM117A FAM149B1 FAM153CP FAM170A FAM174B FAM181A FAM181B FAM184A FAM215A FAM218A FAM221A FAM3A FAM47E FAM47E-STBD1 FAM50B FAM81A FANCL FAS FAT1 FAT2 FAT4 FBLL1 FBN2 FBXO33
FBXO5 FBXO8 FBXW2 FBXW4 FCHO2 FCN1 FCRLA FDX1 FETUB FEZF1 FGD3 FGF14-IT1 FGFRL1 FHIP1A FHL1 FKBP1AP1 FLJ25758 FLJ30679 FLJ36000 FLJ45079 FLJ45983 FLJ46300 FLJ46361 FOXB1 FOXB2
FOXD3 FOXG1 FOXI2 FOXO3B FOXQ1 FOXRED2 FPR1 FRG1 FRG1BP FRMD5 FRMD8P1 FRMPD2 FSBP FSD2 FSIP1 FTHL17 FYRD1 FZD10 FZD10-AS1 FZD2 FZD7 G6PD GABRA5 GABRB1 GADD45A
GALM GALNT9 GALR1 GAPDH GAPVD1 GARIN3 GAS2L1 GAS7 GATAD2B GBA2 GBX2 GCC1 GCLC GDAP2 GEMIN8 GHSR GINS3 GJD3 GLA GLDN GLIS3 GLO1 GLS2 GLUD2 GNAI1
GNB1L GNG4 GNG5 GNL3L GOLGA8A GOPC GPATCH2L GPC2 GPC3 GPC4 GPC6 GPKOW GPNMB GPR101 GPR15 GPR158 GPR174 GPR176 GPR18 GPR180 GPR25 GPR6 GPR88 GRAP2 GREM1
GRHL3 GRIN1 GRIPAP1 GRM8 GSC GSDMB GSPT1 GSPT2 GSTM2P1 GSTM3 GSX1 GSX2 GTF2A1 GTF2B GTF3A GUCD1 GUCY1B1 GUSBP10 GUSBP11 GVINP1 GZMA H1-0 H1-1 H1-6 H19
H2AX H2BC3 H2BC6 H2BW1 H3C6 H4C3 H4C6 H4C7 HABP2 HACD4 HAND1 HCCS HCK HCN1 HDGFL1 HDX HEATR3 HEATR9 HEBP1 HENMT1 HIF1A-AS2 HIRA HLA-DRB5 HLF HLTF
HMCN1 HMGB4 HMGCS1 HMGN3 HMX3 HNRNPA1 HNRNPA1P10 HNRNPA2B1 HNRNPC HNRNPH2 HNRNPK HNRNPUL2 HNRNPUL2-BSCL2 HOMER2 HORMAD2 HOTTIP HOXA10 HOXA10-HOXA9 HOXA13 HOXB8 HOXC13 HOXD1 HPCAL4 HPSE2 HS3ST2
HSBP1 HSD17B12 HSD17B4 HSF5 HSPA2 HSPA7 HSPA8 HSPBAP1 HTR2C HTR5A HTR7 HTR7P1 HUS1B HYDIN HYI HYPK IARS1 ID4 IFNA2 IFNB1 IFNW1 IFT38 IFT88 IGF1R IL13
IL17C IL1B IL1RAPL2 IL1RN IL21 IL21R IL23R IL32 IL36B IL36R ILKAP IMPACT INA INGX INPP5F INTS6L INTU IQCF1 IQCF2 IQCF3 IREB2 IRF1 IRS2 IRS4 IRX2
IRX2-DT IRX5 ISG20L2 ISL1 ITGA6 ITM2B IZUMO1 JADE3 JAKMIP1 JAML JRK JUP KCNA1 KCNA3 KCNA4 KCNA5 KCNC3 KCNE5 KCNG3 KCNH4 KCNH8 KCNIP1 KCNIP4 KCNJ5-AS1 KCNS2
KCTD8 KDM3A KDM3B KDM4D KDM5B KDM7A KHSRP KIDINS220 KIF5C KISS1 KLF11 KLF14 KLHL20 KLHL25 KLHL34 KLHL35 KLKB1 KLKP1 KLRC1 KNTC1 KPNA2 KRABD3 KREMEN1 KRR1 KRT10
KRT10-AS1 KRTAP10-5 KRTAP16-1 KRTAP19-2 KRTAP19-4 KRTAP25-1 KRTAP4-6 KRTAP7-1 KYNU L1TD1 L2HGDH L3MBTL1 LACTB2 LAIR1 LAMC2 LAMTOR1 LAPTM4B LAPTM5 LAS1L LBR LBX1 LCE3D LDHA LDLRAD2 LDOC1
LECT2 LEP LEPR LEPROT LGMN LIAS LINC00051 LINC00102 LINC00114 LINC00173 LINC00239 LINC00261 LINC00303 LINC00304 LINC00309 LINC00317 LINC00421 LINC00466 LINC00472 LINC00589 LINC00612 LINC00921 LINC01548 LINC02389 LINC03124
LIPG LOC100101266 LOC100128264 LOC100128398 LOC100128531 LOC100128675 LOC100128788 LOC100128811 LOC100129662 LOC100129794 LOC100130386 LOC100130581 LOC100130992 LOC100131208 LOC100131496 LOC100132526 LOC100132891 LOC100133957 LOC100134229 LOC100190939 LOC100190940 LOC100272228 LOC100287814 LOC100288842 LOC100289211
LOC100289495 LOC100289511 LOC100335030 LOC100499183 LOC100499194 LOC100499405 LOC100499466 LOC100499484 LOC100505876 LOC100505964 LOC100506207 LOC100506409 LOC100506421 LOC100506730 LOC100506757 LOC100506866 LOC100506994 LOC100507055 LOC100507156 LOC100507194 LOC100507391 LOC100507564 LOC100507577 LOC100507600 LOC100507632
LOC100526771 LOC144571 LOC145820 LOC146481 LOC147670 LOC148824 LOC151174 LOC154860 LOC158572 LOC254559 LOC255654 LOC257358 LOC283481 LOC284276 LOC284801 LOC285456 LOC285484 LOC285540 LOC285593 LOC285627 LOC286367 LOC338817 LOC340544 LOC347411 LOC348761
LOC375196 LOC387895 LOC388946 LOC389705 LOC399715 LOC400548 LOC400657 LOC401022 LOC401320 LOC401397 LOC440173 LOC440900 LOC440925 LOC441601 LOC641467 LOC642236 LOC643387 LOC643441 LOC644189 LOC646762 LOC648740 LOC728558 LOC728739 LOC729678 LOC729911
LOC91948 LONRF3 LPP LPP-AS2 LPXN LRATD1 LRATD2 LRFN5 LRG1 LRP2BP LRRC24 LRRC3 LRRC4 LRRC8B LRRK2 LRRTM1 LRSAM1 LTAP1 LTBP1 LUC7L2 LUZP4 LVRN LY6H LY86 LY9
LYPD6 MAB21L1 MAB21L2 MACROD2 MACROD2-AS1 MAGEC3 MAGED1 MAGEE2 MAGEH1 MAGOH MAGT1 MAL2 MAMLD1 MAN2A1 MAOA MAP10 MAP7D2 MARK1 MARK2P9 MBIP MBNL3 MBOAT4 MCC MCCC2 MCIDAS
MCM3AP MCMDC2 MDGA2 MDM4 MEAF6 MED22 MED27 MED4 MEG3 MEI1 MEIOC MEIS2 MELK METTL22 METTL25B METTL6 MEX3C MFAP3L MFSD11 MGA MGARP MGC12916 MICAL3 MICOS10 MICOS10-NBL1
MID2 MIER2 MINDY3 MIR1179 MIR1238 MIR1247 MIR127 MIR1301 MIR134 MIR1343 MIR137 MIR142 MIR1469 MIR1908 MIR196A1 MIR21 MIR211 MIR23C MIR2682 MIR3121 MIR3147 MIR3201 MIR337 MIR34B MIR3529
MIR3610 MIR3614 MIR3616 MIR3651 MIR3656 MIR3689A MIR3689B MIR3689C MIR3689D1 MIR3689D2 MIR3689E MIR3689F MIR3714 MIR378C MIR379 MIR382 MIR3910-1 MIR3910-2 MIR411 MIR4255 MIR4278 MIR4280 MIR4290 MIR431 MIR433
MIR4439 MIR4457 MIR4471 MIR4474 MIR4485 MIR4514 MIR4515 MIR4536-1 MIR4659A MIR4659B MIR4683 MIR4684 MIR4734 MIR4743 MIR4766 MIR4792 MIR487A MIR504 MIR519D MIR520A MIR548AE2 MIR548W MIR548Y MIR572 MIR597
MIR602 MIR636 MIR643 MIR658 MIR659 MIR663A MIR665 MIR668 MIR7-2 MIR708 MIR888 MIR890 MIR935 MIS18BP1 MITF MKRN3 MKX MLC1 MLEC MLH3 MLNR MMADHC MMEL1 MNDA MOGAT1
MORC2 MORF4L2 MORN5 MOV10 MOV10L1 MPI MPP1 MRAP2 MRAS MRGPRD MRGPRG-AS1 MRPL20 MRPL42P5 MRPL52 MRPS14 MRPS21 MRPS22 MRPS24 MRPS33 MRRF MRS2P2 MS4A6A MSC MSL3B MST1P2
MSX2 MTARC2 MTFP1 MTFR2 MTHFD1 MTHFSD MTMR8 MTREX MTRNR2L8 MTUS2 MTX3 MUC13 MX2 MXRA5 MYO10 MYO19 MYO1H N4BP1 N4BP3 NAA60 NACA4P NAF1 NAIF1 NALF2 NANP
NANS NAP1L2 NAPB NAPSB NARS2 NAXD NBPF1 NBPF10 NBR2 NCAPH2 NCOA3 NCR3LG1 NCRUPAR NDFIP1 NDFIP2 NDN NDUFA1 NDUFA5 NDUFA8 NDUFS4 NEAT1 NEFL NEFM NEGR1 NEK3
NEUROD1 NGDN NHERF4 NHLRC1 NHS NIBAN3 NID1 NINL NKAPD1 NKAPL NKIRAS1 NKIRAS2 NKX2-3 NKX2-4 NKX2-6 NKX2-8 NKX3-1 NKX6-1 NKX6-2 NMD3 NMNAT2 NMRAL2P NOL11 NOP10 NOP14
NOP58 NOS3 NOX5 NPAS4 NPBWR1 NPFFR1 NPM1 NPTX2 NR1I3 NR3C2 NRBF2 NRBP2 NRDC NRDE2 NRG3 NRK NRON NSMCE1 NSMCE4A NSUN5 NSUN7 NUAK2 NUB1 NUDT11 NUDT13
NUP210P1 NUP35 NUP58 NUP62CL NXPE1 NXPE3 NXT2 OAT OBI1 OCIAD1 ODF1 OFD1 OGT OLIG1 OLIG2 OLIG3 OPHN1 OR10AD1 OR10H3 OR10H4 OR14I1 OR1F1 OR1F2P OR1L3 OR2AK2
OR2AT4 OR2C1 OR2G6 OR2L13 OR2V2 OR2Z1 OR4D11 OR4D5 OR52N2 ORC1 OSR2 OTUD6A OXR1 OXSR1 P2RY10 PABPC5 PABPN1 PACS2 PANK3 PAPOLB PARN PARP12 PATE4 PATL2 PAX1
PAX6 PAX9 PAXBP1 PC PCAT19 PCBP1 PCDH10 PCDH17 PCDH7 PCDH8 PCDH9 PCDHA10 PCDHA12 PCDHA13 PCDHA5 PCDHA6 PCDHA7 PCDHA8 PCDHAC1 PCDHAC2 PCDHB13 PCDHB14 PCDHB2 PCDHB3 PCDHGA1
PCDHGC4 PCP4L1 PCSK1 PCSK6 PCTP PDE6B PDHA1 PDXP PEG10 PELI1 PER3 PGAP3 PGBD4 PGK1 PGPEP1L PHAX PHF14 PHF20 PHF20L1 PHF2P1 PHGDH PHOX2A PHYHIPL PIGA PIGH
PIGW PIH1D2 PIK3C3 PIK3R1 PIMREG PIP4P1 PIP5K1A PITX3 PIWIL4 PKDREJ PLA2G6 PLD4 PLEKHA1 PNPLA4 PNPO POLA1 POLA2 POLE2 POLR2M POU3F3 POU3F4 POU4F2 POU4F3 PP12613 PPIA
PPIEL PPIG PPM1E PPM1F PPM1L PPP1R2B PPP1R2C PPP1R36 PPP1R3C PPP1R3F PPP1R8 PPP2R2C PPP3CA PPP3CA-DT PPP4R3B PPP4R4 PQBP1 PRAF2 PRDM13 PRDM14 PRDM7 PRKCA PRKD1 PRLHR PROM1
PRP4K PRPF38A PRPS2 PRR14L PRR23C PRRG1 PRRX1 PRSS3 PRSS30P PSCA PSD3 PSMA4 PSMA8 PSMB7 PSMC1 PSMD10 PSMD11 PSMD12 PTCH1 PTENP1 PTGDR PTGR1 PTK2 PTPA PTPDC1
PTPN3 PURPL PUS3 PWP1 PYGO1 RAB11FIP1 RAB18 RAB29 RAB37 RAB3C RAB4A RABGGTB RACGAP1 RACGAP1P1 RAD21 RAD51C RAD9B RADIL RAET1G RAET1K RALBP1 RALY RANBP17 RAPH1 RASEF
RASGRF1 RASGRF2 RASIP1 RASL10A RASSF10 RBFOX1 RBFOX2 RBM18 RBM20 RBM24 RBM3 RBM33 RBM44 RBMXL3 RBP7 RCBTB2 RDH13 RDH16 REEP5 REL-DT REXO2 REXO4 RFPL3 RGCC RGP1
RGS2 RGS22 RHOB RHOXF1 RIBC2 RILPL2 RIOK2 RIPK4 RIPPLY3 RMI1 RMP64 RNASE11 RNASE6 RNF113A RNF113B RNF126P1 RNF130 RNF32 RNF32-DT ROBO3 ROCK1P1 RORB RP9P RPA2 RPA3
RPA4 RPE RPF1 RPIA RPL10 RPL12 RPL13 RPL22L1 RPL23A RPL30 RPL31 RPL34 RPL37 RPL37A RPL39 RPL4 RPL7A RPL9 RPLP0 RPLP0P2 RPLP1 RPP25L RPP30 RPRM RPS15A
RPS20 RPS25 RPS26 RPS27L RPS3A RPS4X RPS6 RPS6KA6 RPS6KC1 RRAGB RRP15 RSL1D1 RSRC2 RTBDN RTCB RTKN2 RTL10 RTL6 RTL8C RTP4 RUNX1 RUVBL1 S100A13 SAE1 SAMD14
SASH1 SC5D SCAND2P SCAND3 SCARB2 SCCPDH SCG3 SCIN SCML1 SCML2 SDF4 SDHAF3 SDR42E1 SEC61A2 SECISBP2L SEL1L SELENOK SELENON SELP SEPSECS SEPTIN10 SERINC4 SERPINB1 SERPINB6 SETMAR
SEZ6L SF1 SF3B1 SFI1 SFPQ SFT2D1 SFXN1 SGCE SGSM1 SH3BGRL2 SH3RF1 SHANK3 SHE SHISA3 SHROOM2 SIKE1 SIRPB1 SIX2 SIX6 SKA1 SKAP1 SKAP2 SLAMF8 SLC10A4 SLC13A5
SLC15A1 SLC16A2 SLC18A3 SLC22A12 SLC22A15 SLC25A12 SLC25A21 SLC25A28 SLC2A8 SLC30A7 SLC32A1 SLC35B3 SLC35D4 SLC35F1 SLC35G2 SLC35G5 SLC37A2 SLC3A2 SLC41A2 SLC44A1 SLC45A2 SLC66A1LP SLC67A1-AS SLC6A5 SLCO3A1
SLFN12L SLIT2 SLITRK3 SMARCA1 SMARCB1 SMC1B SMCR9 SMIM10L2A SMIM10L2B SMIM43 SMTNL2 SNAP25 SNAP91 SNHG1 SNHG12 SNHG29 SNHG8 SNIP1 SNORA11B SNORA13 SNORA14B SNORA16A SNORA21 SNORA24 SNORA44
SNORA50C SNORA56 SNORA6 SNORA61 SNORA65 SNORA70C SNORA70E SNORA71D SNORA79 SNORA84 SNORA9 SNORD104 SNORD16 SNORD18A SNORD2 SNORD21 SNORD22 SNORD24 SNORD25 SNORD26 SNORD27 SNORD28 SNORD29 SNORD30 SNORD31
SNORD36A SNORD36B SNORD42B SNORD45A SNORD45C SNORD49A SNORD49B SNORD50A SNORD50B SNORD54 SNORD65 SNORD68 SNORD83A SNORD83B SNRPB2 SNRPD3 SNX16 SNX18 SNX8 SOD1 SOHLH2 SORCS3 SOWAHA SOWAHB SOWAHC
SOX1 SOX11 SOX17 SP5 SP8 SPACA1 SPACA7 SPAG17 SPAG6 SPART-AS1 SPATA19 SPATA3 SPATA41 SPATA45 SPATA6 SPATA6L SPESP1 SPG11 SPIDR SPOCD1 SPRY2 SREBF2 SRRM2 SRSF12 SRSF2
SRSF3 SRSF5 SRSF7 SSR1 SSX8P ST13 ST20 ST8SIA3 ST8SIA6 STAG3 STARD7 STAT1 STAU1 STBD1 STK38L STK40 STN1 STOM STOX2 STPG2 STXBP3 STXBP5L SUCNR1 SUGCT SUMO1P3
SUN5 SUPT20H SV2B SVEP1 SYT10 SYT12 SYT13 SYT9 SYTL5 TACSTD2 TAF15 TAF9B TAFA5 TAFAZZIN TAL1 TAOK2 TARM1 TAS1R3 TASOR TASOR2 TBC1D19 TBC1D2 TBC1D8B TBL1X TBX18
TBX20 TBX3 TBX4 TC2N TCERG1 TCERG1L TCF24 TCF25 TCL6 TDRD10 TEAD1 TEAD2 TENT5A TENT5C TERF1 TEX14 TEX19 TEX28 TFAP2A TFG THADA THAP9 THBS1 THBS4 THNSL2
TIAM1 TICAM2 TIMCC TIMM17B TIPRL TJP1 TK2 TKTL1 TKTL2 TLE1 TLN1 TLNRD1 TLR10 TLR4 TLX3 TM2D2 TMED1 TMEM200C TMEM218 TMEM232 TMEM252 TMEM260 TMEM33 TMEM41B TMEM45B
TMEM54 TMLHE TMPRSS12 TNFRSF10A TNFRSF10A-DT TNFRSF19 TNFSF14 TNFSF9 TNK1 TNRC6B TOB2 TOE1 TOMM20 TOMM40 TPK1 TPRKB TPT1 TPTEP1 TRA2B TRAK1 TRANK1 TRAPPC12 TRAPPC2 TRAPPC4 TRIM22
TRIM25 TRIM59 TRIM68 TRIM71 TRMT10B TRMT10C TRMT44 TRPA1 TRPC6 TSC22D1 TSEN15 TSPAN14 TSPAN2 TSPAN6 TTC14 TTC23L TTC29 TTC38 TTC9C TTLL4 TTLL7 TTYH1 TUBA1B TUBGCP3 TWIST2
TWSG1 TXNL1 TYMSOS TYW3 UACA UAP1 UBAP2L UBC UBE2C UBE2Q2 UBE2QL1 UBE2S UBE3A UBE4A UBXN10 UCHL5 UCK2 UCP1 UGCG UGDH UGT8 UHMK1 ULBP1 ULBP2 ULK2
UMPS UNC13B UNC5D UNC79 URB1 URB1-DT USP1 USP11 USP18 USP27X USP29 USP43 USP51 UTP11 UTP23 UTP4 UXT VAC14 VANGL1 VAPA VAPB VAX1 VBP1 VCF2 VCPKMT
VDAC1 VESTAR VGLL2 VIPR1 VIPR2 VN1R2 VPS29 VPS37B VPS39 VRK2 VSX1 VWA3B VWC2L WARS2 WASF3 WBP2NL WDFY2 WDR13 WDR24 WDR26 WDR3 WDR35 WDR36 WDR44 WDR45
WNK3 WNT2 WWP1 WWTR1 XAGE5 XKR4 XKR9 XKRX XRCC6 YAP1 YARS1 YBX3P1 YIPF4 YJU2B YOD1 YPEL3 YWHAQ YY2 ZAR1 ZBED6 ZBTB17 ZBTB40 ZBTB43 ZBTB8B ZC3H12C
ZC4H2 ZCCHC12 ZCCHC14 ZCCHC4 ZCCHC7 ZFAND4 ZFP28 ZFP36L1 ZFP41 ZFP91 ZFP91-CNTF ZFPM2 ZFR ZFYVE27 ZG16B ZIC2 ZIC3 ZIC4 ZMIZ2 ZMYM6 ZNF107 ZNF135 ZNF18 ZNF200 ZNF204P
ZNF212 ZNF215 ZNF22 ZNF22-AS1 ZNF226 ZNF229 ZNF257 ZNF264 ZNF267 ZNF28 ZNF280B ZNF280C ZNF280D ZNF285 ZNF30 ZNF324B ZNF329 ZNF331 ZNF334 ZNF347 ZNF391 ZNF404 ZNF426 ZNF429 ZNF449
ZNF473CR ZNF486 ZNF503-AS1 ZNF507 ZNF518A ZNF528 ZNF542P ZNF544 ZNF556 ZNF560 ZNF57 ZNF582 ZNF597 ZNF606 ZNF611 ZNF626 ZNF669 ZNF677 ZNF680 ZNF681 ZNF682 ZNF69 ZNF702P ZNF71 ZNF711
ZNF780A ZNF780B ZNF784 ZNF788P ZNF804A ZNF813 ZNF814 ZNF833P ZNF835 ZNF844 ZNF846 ZNF85 ZNF878 ZNF90 ZNF98 ZNRF3 ZNRF4 ZPBP ZPBP2 ZRANB2 ZSCAN1 ZSCAN18 ZSCAN23 ZSCAN31 ZWILCH
